# RORA (RAR related orphan receptor A)

Organism: Homo sapiens
Source: ChEA3 tissue library, liver
Content: genes co-expressed with the factor in samples of this tissue

Co-expressed genes (300):
ABCA6, RNF152, PPARGC1A, A1CF, SOX5, AASS, FAM47E, SORBS2, PDE3B, ATOSA, MYO1B, GYS2, ABCA8, SLC10A5, CACNB2, CFAP57, CYP3A5, TUT7, MAP3K2, ARHGEF26, CTC-281F24.3, SRD5A1, LONP2, B4GALNT2, FGD4,
TENM1, PIK3C2G, SORL1, PUS10, TUBE1, KLF12, ABCB11, FYTTD1P1, PSD3, ABCA9, ASPA, HLF, ADRA1A, AR, MRPS36P4, VWA8, ABCC9, LEPR, USF3, UTS2B, PIK3R1, CYP4V2, RP4-631H13.6, G6PC1, NHLRC2,
GCNT1P3, FOXO1, HOOK1, EPB41L4B, KCTD9P4, F9, ADGRA3, DBT, SLC22A25, MPDZ, SLC41A2, FYB2, SAR1B, COX6B1P4, SLC1A2, SLC38A4, PANK1, L3MBTL4, LARP1B, NSUN6, DPYD, NFIA, ACSM2A, CYP2C8, LARP4,
EHHADH, WDR72, ACADSB, RP11-400G3.5, F11, SEC24B, C6, CYP2C9, MTUS1, SLC2A2, BAAT, PROX1, LPIN2, CTD-2265D6.2, PRSS48, CHN2, RANBP3L, PCCA, CYP3A43, TAPT1, PSMD8P1, DMGDH, ST3GAL6, RGPD2, IQGAP2,
ZCCHC2, RP11-925D8.3, PPTC7, RP11-108A14.2, MYO16, PAH, SEPSECS, RNF125, MTND4P20, ERN1, SF3A3P1, TAS2R62P, N4BP2L1, RLIMP1, ACOX1, AL133247.3, IYD, TLCD4, AIG1P1, SLC35D1, RP11-272L13.4, TAT, XRN1, SLC7A2, RPL31P20,
HMGB1P23, SORBS1, CPS1, PDLIM1P4, NADK2, HSD17B4, PRKAG2, ACSL1, MASP1, ACBD5, SPATA6L, ANKRD20A19P, UBR3, MTCYBP23, CACYBPP1, FKBP1AP2, IGF1, ZNF280D, NR5A2, CREBRF, RASGEF1B, FMO4, MON2, CYP7B1, RP11-677N16.1,
MTMR10, EPB41L5, ACADL, ZYG11B, CYCSP38, RP1-209B9.2, NDUFB4P1, XYLB, CCDC125, RGPD3, LRP6, SLC25A30, RAB5CP1, KMO, ARK2C, ITPR2, PBLD, PFN1P2, SMIM14, TMEM131L, MTND3P12, SLC23A2, HOMER2, LPAL2, WWP1,
CTD-2339M3.1, OSBPL11, DMD, MBL2, RPL35P6, BHMT2, COBLL1, PEX1, MMAA, ITCH, ACSM2B, CYP4A22, MRC1, PDE8A, USP6NL, MTCO3P23, TSHR, PER3, GANC, SETD7, SLC35A3, PCK1, RPS4XP18, MICU3, DIAPH2,
BRD7P4, PHLPP1, RP11-1060J15.3, BHMT, YTHDC2, AKR1C6P, RP4-682C21.2, RAPH1, CPEB4, MTND5P32, HGD, RP11-430H12.2, ARG1, BLTP3B, SLC30A10, SLC25A15, XDH, ENTPD5, ACKR4, RP11-300D11.3, MMUT, KCND3, RP11-64D22.1, SCP2, FMO3,
ABHD18, AKAP6, BCO2, RP1-37M3.8, NDUFS1, ATP5MFP6, CLMN, RP11-220I1.4, DCUN1D4, ZMAT1, PFKFB1, ATXN7, ACADM, ALDH5A1, NDST3, FHIP2A, GPHN, ACMSD, MTTP, RP11-737O24.3, NR3C2, TDO2, KLKB1, ALDH6A1, OR7A5,
ART4, HYCC2, REPS1, SETBP1, AZGP1P2, CLPX, MCCC2, PLET1, AKR1C5P, AGMO, RP11-959F10.6, KLF11, PLPP3, FNDC3A, EHBP1, C8B, HSDL2, CDO1, MIA3, ALDOB, RPL7L1P10, CPEB3, CP, BLNK, BCKDHB,
TPRG1, RALGAPA2, DLG2, DUSP16, CFH, ADH1B, GATM, AC104978.1, ARL2BPP7, GHR, AFF4, CYP4F3, FAM8A1, SMAD4, DOP1A, TRAPPC8, COLEC10, ABCB4, LDLRAD4, PPP1R3B, CTSO, ABAT, EDNRB, NDUFS5P1, ADH6
